Organism: Sus scrofa
Source: Gene Ontology annotations
Aspect: biological process
Evidence codes: IBA biological aspect of ancestor; IEA electronic annotation; ISS sequence or structural similarity

Genes annotated directly (4):
- DHX16 (DEAH-box helicase 16): involved in, ISS; IEA
- EIF4A3 (eukaryotic translation initiation factor 4A3): involved in, ISS; IEA
- SNRPD2 (small nuclear ribonucleoprotein D2 polypeptide): involved in, IEA; ISS
- SNRPE (small nuclear ribonucleoprotein polypeptide E): involved in, IEA; ISS

Genes annotated directly: involved in, IBA (45):
- A0A8W4FBW1
- SNRPA (small nuclear ribonucleoprotein polypeptide A)
- SNRNP35 (small nuclear ribonucleoprotein U11/U12 subunit 35)
- A0A8W4FN52
- A0A8W4FPE7
- A0A8W4FHW6
- DBR1 (debranching RNA lariats 1)
- A0A287B004
- RNPC3 (RNA binding region (RNP1, RRM) containing 3)
- YTHDC1 (YTH N6-methyladenosine RNA binding protein C1)
- METTL16 (methyltransferase 16, RNA N6-adenosine)
- DAZAP1 (DAZ associated protein 1)
- A0A287B019
- UBL5 (ubiquitin like 5)
- A0A286ZN96
- A0A287BM93
- HNRNPA1 (heterogeneous nuclear ribonucleoprotein A1)
- NOVA2 (NOVA alternative splicing regulator 2)
- PRPF40B (pre-mRNA processing factor 40 homolog B)
- CWF19L1 (CWF19 like cell cycle control factor 1)
- RBM6 (RNA binding motif protein 6)
- K7GSY4
- RBM44 (RNA binding motif protein 44)
- RBMX (RNA binding motif protein X-linked)
- A0A8W4FCQ0
- RBM48 (RNA binding motif protein 48)
- RBM5 (RNA binding motif protein 5)
- C9orf78
- A0A287BAW7
- A0A5G2QMF2
- A0A8W4FKH1
- NCBP2 (nuclear cap binding protein subunit 2)
- RNPS1 (RNA binding protein with serine rich domain 1)
- RBM3 (RNA binding motif protein 3)
- CEP97 (centrosomal protein 97)
- HNRNPA3 (heterogeneous nuclear ribonucleoprotein A3)
- F1SA35
- RBM41 (RNA binding motif protein 41)
- A0A286ZN63
- NCL
- A0A8W4FJN0
- DDX39B (DExD-box helicase 39B)
- SNRPN (small nuclear ribonucleoprotein polypeptide N)
- DHX40 (DEAH-box helicase 40)
- NCBP2L

Genes annotated directly: involved in, IEA; IBA (24):
CDC40, SF3B5, PHF5A, SNRPA1, SNRPG, CRNKL1, GCFC2, XAB2, CDC5L, ZCRB1, SNRPF, PRPF3, U2AF1L4, RBMX2, ZMAT2, GPKOW, DHX8, PRPF31, ZRSR2, TXNL4A, U2AF1, DDX41, LOC100738508, PRPF6

Genes annotated directly: involved in, IBA; IEA (25):
- A0A287AJR4
- BUD13 (BUD13 homolog)
- CASC3 (CASC3 exon junction complex subunit)
- CWC25 (CWC25 spliceosome associated protein homolog)
- CWF19L2 (CWF19 like cell cycle control factor 2)
- DDX39A (DExD-box helicase 39A)
- DDX46 (DEAD-box helicase 46)
- DHX38 (DEAH-box helicase 38)
- EFTUD2 (elongation factor Tu GTP binding domain containing 2)
- IK (IK cytokine)
- LOC100624586 (small nuclear ribonucleoprotein-associated protein B)
- LOC100739490 (pre-mRNA-splicing factor 38A)
- LSM2 (LSM2 homolog, U6 small nuclear RNA and mRNA degradation associated)
- LSM5 (LSM5 homolog, U6 small nuclear RNA and mRNA degradation associated)
- MFAP1 (microfibril associated protein 1)
- PPIL1 (peptidylprolyl isomerase like 1)
- PRPF38B (pre-mRNA processing factor 38B)
- SART3 (spliceosome associated factor 3, U4/U6 recycling protein)
- SF3B2 (splicing factor 3b subunit 2)
- SF3B3 (splicing factor 3b subunit 3)
- SF3B4 (splicing factor 3b subunit 4)
- SNIP1 (Smad nuclear interacting protein 1)
- SNRNP70 (small nuclear ribonucleoprotein U1 subunit 70)
- TRA2A (transformer 2 alpha homolog)
- WDR83 (WD repeat domain 83)

Genes annotated directly: involved in, IEA (57):
METTL3, SNRPC, WBP4, SRSF10, LSM8, CELF4, YJU2B, SF3A1, ESS2, U2AF2, YJU2, RBM8A, LSM7, CWC22, DDX23, RBM17, A0A287B0N5, TFIP11, CWC15, PRPF8, SF3B1, AQR, SNRNP200, PPIE, CENATAC,
SF3B6, SRRM2, NHP2, FRA10AC1, SNRNP25, SLU7, PAXBP1, CACTIN, RBM14, A0A287AZB7, PRPF4, METTL14, LSM6, RSRC1, SF3A3, LSM3, SNRPD1, USP39, SART1, BCAS2, PYGM, PRPF19, SNU13, HTATSF1, STRAP,
SNW1, ZNF830, LSM4, ISY1, SF3A2, SYF2, SMU1

Further genes annotated to more specific terms (64):
- A0A287AVU1
- A0A4X1VF91
- A0A8W4F6S3
- A0A8W4FLF1
- A0A8W4FMA1
- AAR2 (AAR2 splicing factor)
- BCLAF3 (BCLAF1 and THRAP3 family member 3)
- CDK13 (cyclin dependent kinase 13)
- CELF5 (CUGBP Elav-like family member 5)
- CELF6 (CUGBP Elav-like family member 6)
- CLASRP (CLK4 associating serine/arginine rich protein)
- CLNS1A (chloride nucleotide-sensitive channel 1A)
- COIL (coilin)
- DCPS (decapping enzyme, scavenger)
- DDX17 (DEAD-box helicase 17)
- DDX20 (DEAD-box helicase 20)
- DDX42 (DEAD-box helicase 42)
- DDX5 (DEAD-box helicase 5)
- DHX9 (DExH-box helicase 9)
- DNAJC17 (DnaJ heat shock protein family (Hsp40) member C17)
- GEMIN2 (gem nuclear organelle associated protein 2)
- GEMIN4 (gem nuclear organelle associated protein 4)
- GEMIN5 (gem nuclear organelle associated protein 5)
- GEMIN6 (gem nuclear organelle associated protein 6)
- GEMIN7 (gem nuclear organelle associated protein 7)
- GEMIN8 (gem nuclear organelle associated protein 8)
- HNRNPUL1 (heterogeneous nuclear ribonucleoprotein U like 1)
- HNRNPUL2 (heterogeneous nuclear ribonucleoprotein U like 2)
- ILF3 (interleukin enhancer binding factor 3)
- KHDC4 (KH domain containing 4, pre-mRNA splicing factor)
- LOC100620274 (U5 small nuclear ribonucleoprotein TSSC4)
- LOC102165761 (heterogeneous nuclear ribonucleoprotein U)
- LUC7L (LUC7 like)
- LUC7L2 (LUC7 like 2, pre-mRNA splicing factor)
- LUC7L3 (LUC7 like 3 pre-mRNA splicing factor)
- NCBP1 (nuclear cap binding protein subunit 1)
- PRMT7 (protein arginine methyltransferase 7)
- PRP4K (pre-mRNA processing factor kinase PRP4K)
- PRPF18 (pre-mRNA processing factor 18)
- PRPF39 (pre-mRNA processing factor 39)
- PRPF40A (pre-mRNA processing factor 40 homolog A)
- PSIP1 (PC4 and SFRS1 interacting protein 1)
- PUF60 (poly(U) binding splicing factor 60)
- QKI (QKI, KH domain containing RNA binding)
- RBM20 (RNA binding motif protein 20)
- RSRP1 (arginine and serine rich protein 1)
- SCAF11 (SR-related CTD associated factor 11)
- SCNM1 (sodium channel modifier 1)
- SDE2 (SDE2 telomere maintenance homolog)
- SETX (senataxin)
- SFPQ (splicing factor proline and glutamine rich)
- SFSWAP (splicing factor SWAP)
- SLIRP (SRA stem-loop interacting RNA binding protein)
- SNRPD3 (small nuclear ribonucleoprotein D3 polypeptide)
- SRPK1 (SRSF protein kinase 1)
- SRPK2 (SRSF protein kinase 2)
- SRPK3 (SRSF protein kinase 3)
- SRSF1 (serine and arginine rich splicing factor 1)
- SRSF12 (serine and arginine rich splicing factor 12)
- Sus scrofa (pig) U1 spliceosomal RNA (multiple genes)
- Sus scrofa (pig) U2 spliceosomal RNA (multiple genes)
- Sus scrofa (pig) U4 spliceosomal RNA (ENSSSCG00000044578.1, ENSSSCG00030019557.1, ENSSSCG00045021534.1, ENSSSCG00055015279.1)
- USP4 (ubiquitin specific peptidase 4)
- ZC3H14 (zinc finger CCCH-type containing 14)

GO term: mRNA splicing, via spliceosome
The joining together of exons from one or more primary transcripts of messenger RNA (mRNA) and the excision of intron sequences, via a spliceosomal mechanism, so that mRNA consisting only of the joined exons is produced.
Identifier: GO:0000398
Synonyms: nuclear mRNA splicing, via spliceosome
Parent terms: is a RNA splicing, via transesterification reactions with bulged adenosine as nucleophile; is a mRNA processing
Child terms with annotated genes: spliceosomal complex assembly (47); mRNA trans splicing, via spliceosome (1); alternative mRNA splicing, via spliceosome (18); spliceosomal snRNP assembly (31); spliceosomal complex disassembly (2); spliceosomal conformational changes to generate catalytic conformation (4); mRNA cis splicing, via spliceosome (32); spliceosome-depend formation of circular RNA (4)
